# lipid particle morphology: abnormal (oleic acid)

Organism: Saccharomyces cerevisiae S288C
Source: Saccharomyces Genome Database phenotype annotations

Genes whose perturbation gives this phenotype (1):
- SEI1 (seipin): null, classical genetics, increased number of irregularly shaped lipid particles PMID:18093937

Parent terms: is a lipid particle morphology: abnormal
